GO term: glycosyltransferase activity
Species: Candidozyma auris
Database: Gene Ontology annotations
Description: Catalysis of the transfer of a glycosyl group from one compound (donor) to another (acceptor).
Identifier: GO:0016757
Synonyms: transferase activity, transferring glycosyl groups; transglycosidase activity; transglycosylase activity
Parent terms: is a transferase activity
Child terms with annotated genes: UDP-glycosyltransferase activity (14); hexosyltransferase activity (65); pentosyltransferase activity (15)
Aspect: molecular function
Evidence codes: IEA electronic annotation

Genes annotated directly: enables, IEA (33):
CJI97_000408 B9J08_001516 B9J08_004833 B9J08_004650 B9J08_001845 B9J08_004330 B9J08_004226 B9J08_005032 B9J08_003847 B9J08_000737 CJI97_004619 B9J08_004447 CJI97_004291 CJI97_000738 B9J08_001935 CJI97_001017 B9J08_003092 B9J08_001925 HSX11 B9J08_003714 CJI97_003855 B9J08_003459 B9J08_000963 CJI97_005116 B9J08_002874
B9J08_003783 B9J08_000977 CJI97_004393 B9J08_001981 B9J08_001669 B9J08_000997 B9J08_004891 B9J08_004490

Further genes annotated to more specific terms (76):
B9J08_000132, B9J08_000148, B9J08_000400, B9J08_000678, B9J08_000681, B9J08_000900, B9J08_001216, B9J08_001228, B9J08_001397, B9J08_001602, B9J08_001684, B9J08_001907, B9J08_001908, B9J08_001916, B9J08_002074, B9J08_002123, B9J08_002707, B9J08_002856, B9J08_002879, B9J08_003016, B9J08_003051, B9J08_003091, B9J08_003276, B9J08_003366, B9J08_003692,
B9J08_003860, B9J08_003874, B9J08_004131, B9J08_004809, CJI97_000153, CJI97_000373, CJI97_000400, CJI97_000679, CJI97_000682, CJI97_000750, CJI97_000918, CJI97_000982, CJI97_000983, CJI97_001040, CJI97_001045, CJI97_001207, CJI97_001378, CJI97_001390, CJI97_001508, CJI97_001708, CJI97_001833, CJI97_001955, CJI97_002109, CJI97_002188, CJI97_002265,
CJI97_002346, CJI97_002357, CJI97_002454, CJI97_002568, CJI97_002569, CJI97_002760, CJI97_002912, CJI97_002935, CJI97_003164, CJI97_003195, CJI97_003275, CJI97_003351, CJI97_003441, CJI97_003519, CJI97_003533, CJI97_003767, CJI97_003933, CJI97_003946, CJI97_003951, CJI97_004213, CJI97_004643, CJI97_005162, CJI97_005329, CJI97_005388, CJI97_005404,
FKS2
